PMC8012063 SF4 5
Homo sapiens, Enrichr library PFOCR Pathways 2023

Study: PMC8012063
Set type: genes read from a pathway figure of a published paper
Resource: https://pfocr.wikipathways.org/

Genes (12):
- SOD2 (superoxide dismutase 2)
- TBP (TATA-box binding protein)
- MSN (moesin)
- HIP1 (huntingtin interacting protein 1)
- UCP1 (uncoupling protein 1)
- REST (RE1 silencing transcription factor)
- SIN3A (SIN3 transcription regulator family member A)
- BDNF (brain derived neurotrophic factor)
- CASP3 (caspase 3)
- CASP9 (caspase 9)
- HTT (huntingtin)
- TAF4 (TATA-box binding protein associated factor 4)
